# erythromycin BOSS

Organism: Homo sapiens
Source: Enrichr library DSigDB
Set type: genes related to a drug: targets, kinase assay hits, perturbation signatures and literature links
Resource: http://tanlab.ucdenver.edu/DSigDB/DSigDBv1.0/

Genes (47):
- ABCB1 (ATP binding cassette subfamily B member 1)
- ABCC2 (ATP binding cassette subfamily C member 2)
- ALB (albumin)
- ARCN1 (archain 1 coat protein complex I subunit delta)
- ATP8A2 (ATPase phospholipid transporting 8A2)
- CDT1 (chromatin licensing and DNA replication factor 1)
- CFB (complement factor B)
- CFTR (CF transmembrane conductance regulator)
- COX8C (cytochrome c oxidase subunit 8C)
- CSF2 (colony stimulating factor 2)
- CSH1 (chorionic somatomammotropin hormone 1)
- CYGB (cytoglobin)
- CYP1A2 (cytochrome P450 family 1 subfamily A member 2)
- CYP2B6 (cytochrome P450 family 2 subfamily B member 6)
- CYP2C19 (cytochrome P450 family 2 subfamily C member 19)
- CYP2C8 (cytochrome P450 family 2 subfamily C member 8)
- CYP2C9 (cytochrome P450 family 2 subfamily C member 9)
- CYP2D6 (cytochrome P450 family 2 subfamily D member 6 (gene/pseudogene))
- DENND2B (DENN domain containing 2B)
- DNMT1 (DNA methyltransferase 1)
- EMP1 (epithelial membrane protein 1)
- ESR1 (estrogen receptor 1)
- F2RL1 (F2R like trypsin receptor 1)
- GHSR (growth hormone secretagogue receptor)
- HLP (hyperkeratosis lenticularis perstans)
- IGLL1 (immunoglobulin lambda like polypeptide 1)
- IGLL2P (immunoglobulin lambda like polypeptide 2, pseudogene)
- IL6 (interleukin 6)
- KSR1 (kinase suppressor of ras 1)
- LNPEP (leucyl and cystinyl aminopeptidase)
- MLN (motilin)
- MLNR (motilin receptor)
- OPTN (optineurin)
- PLK1 (polo like kinase 1)
- PLXNA3 (plexin A3)
- PPIG (peptidylprolyl isomerase G)
- PRDX2 (peroxiredoxin 2)
- PRF1 (perforin 1)
- RB1CC1 (RB1 inducible coiled-coil 1)
- SDCBP (syndecan binding protein)
- SERPINF2 (serpin family F member 2)
- SLC7A1 (solute carrier family 7 member 1)
- SLC9A6 (solute carrier family 9 member A6)
- SNRPB (small nuclear ribonucleoprotein polypeptides B and B1)
- ST8
- SUMF2 (sulfatase modifying factor 2)
- TNF (tumor necrosis factor)
